ZM336372
Homo sapiens, Harmonizome dataset DGIdb Drug Targets 2026

Link: https://dgidb.org/results?searchType=drug&searchTerms=ZM336372
Set type: drug
Association: protein-drug associations by data aggregation and curation
Measurement: association by data aggregation

Genes (7):
- RAF1 (Raf-1 proto-oncogene, serine/threonine kinase)
- BRAF (B-Raf proto-oncogene, serine/threonine kinase)
- HSD17B10 (hydroxysteroid 17-beta dehydrogenase 10)
- TP53 (tumor protein p53)
- CYP1A2 (cytochrome P450 family 1 subfamily A member 2)
- EHMT2 (euchromatic histone lysine methyltransferase 2)
- CYP3A4 (cytochrome P450 family 3 subfamily A member 4)
